# phosphatidylinositol metabolic process

Organism: Bos taurus
Source: Gene Ontology annotations
Aspect: biological process
Evidence codes: IBA biological aspect of ancestor; IEA electronic annotation; ISS sequence or structural similarity

The chemical reactions and pathways involving phosphatidylinositol, any glycophospholipid in which a sn-glycerol 3-phosphate residue is esterified to the 1-hydroxyl group of 1D-myo-inositol.

Genes annotated directly (7):
- PLA2G3 (phospholipase A2 group III): involved in, IEA; ISS
- PLCL2 (phospholipase C like 2): involved in, IBA
- PLCB4 (phospholipase C beta 4): involved in, IBA
- PLCD1 (phospholipase C delta 1): involved in, ISS
- PLCG1 (phospholipase C gamma 1): involved in, ISS; IBA
- SYNJ1 (synaptojanin 1): involved in, ISS
- PLCB1 (phospholipase C beta 1): involved in, IBA

Genes annotated directly: involved in, IEA (18):
- PIKFYVE (phosphoinositide kinase, FYVE-type zinc finger containing)
- MTMR8 (myotubularin related protein 8)
- MTMR6 (myotubularin related protein 6)
- IP6K3 (inositol hexakisphosphate kinase 3)
- PLCG2 (phospholipase C gamma 2)
- PLCH2 (phospholipase C eta 2)
- MTMR7 (myotubularin related protein 7)
- SYNJ2 (synaptojanin 2)
- PIP5K1A (phosphatidylinositol-4-phosphate 5-kinase type 1 alpha)
- PIP4K2C (phosphatidylinositol-5-phosphate 4-kinase type 2 gamma)
- PIP5K1B (phosphatidylinositol-4-phosphate 5-kinase type 1 beta)
- PIP5K1C (phosphatidylinositol-4-phosphate 5-kinase type 1 gamma)
- PIP4K2B (phosphatidylinositol-5-phosphate 4-kinase type 2 beta)
- OCRL (OCRL inositol polyphosphate-5-phosphatase)
- DDHD1 (DDHD domain containing 1)
- PIP5KL1 (phosphatidylinositol-4-phosphate 5-kinase like 1)
- PLCB2 (phospholipase C beta 2)
- PIP4K2A (phosphatidylinositol-5-phosphate 4-kinase type 2 alpha)

Further genes annotated to more specific terms (29):
- INPPL1 (inositol polyphosphate phosphatase like 1)
- MTMR9 (myotubularin related protein 9)
- PIP4P2 (phosphatidylinositol-4,5-bisphosphate 4-phosphatase 2)
- LOC521746 (myotubularin related protein 9-like)
- MTMR2 (myotubularin related protein 2)
- BPNT2 (3'(2'), 5'-bisphosphate nucleotidase 2)
- INPP5D (inositol polyphosphate-5-phosphatase D)
- PIP4P1 (phosphatidylinositol-4,5-bisphosphate 4-phosphatase 1)
- INPP5B (inositol polyphosphate-5-phosphatase B)
- INPP5A (inositol polyphosphate-5-phosphatase A)
- INPP5K (inositol polyphosphate-5-phosphatase K)
- MTMR1 (myotubularin related protein 1)
- IMPA1 (inositol monophosphatase 1)
- MBOAT7 (membrane bound O-acyltransferase domain containing 7)
- SACM1L (SAC1 like phosphatidylinositide phosphatase)
- INPP5E (inositol polyphosphate-5-phosphatase E)
- INPP5J (inositol polyphosphate-5-phosphatase J)
- MTMR3 (myotubularin related protein 3)
- INPP1 (inositol polyphosphate-1-phosphatase)
- BPNT1 (3'(2'), 5'-bisphosphate nucleotidase 1)
- VAC14 (VAC14 component of PIKFYVE complex)
- PTEN (phosphatase and tensin homolog)
- DGKE (diacylglycerol kinase epsilon)
- MTM1 (myotubularin 1)
- FIG4 (FIG4 phosphoinositide 5-phosphatase)
- CDIPT (CDP-diacylglycerol--inositol 3-phosphatidyltransferase)
- INPP5F (inositol polyphosphate-5-phosphatase F)
- IMPA2 (inositol monophosphatase 2)
- MTMR4 (myotubularin related protein 4)

Identifier: GO:0046488
Synonyms: phosphatidylinositol metabolism; phosphoinositide metabolic process; phosphoinositide metabolism; PtdIns metabolic process; PtdIns metabolism
Parent terms: is a glycerophospholipid metabolic process
Child terms with annotated genes: phosphatidylinositol biosynthetic process (8); phosphatidylinositol catabolic process (1); phosphatidylinositol acyl-chain remodeling (1); phosphatidylinositol dephosphorylation (31)
